Transcription factor: ZNF224 (zinc finger protein 224)
Species: Homo sapiens
Database: ChEA3 tissue library, adipose
Content: genes co-expressed with the factor in samples of this tissue

Co-expressed genes (300):
ZMYM6, RBM26, ZMAT1, ZNF700, ANGEL2, SRSF11, DMTF1, ATG14, NR2C1, OGA, ZDHHC17, THOC1, ABCA5, ZNF84, POLI, ZNF33A, ZNF441, ANAPC4, AGO4, MFSD8, PCMTD2, N4BP2L2, TENT2, TIA1, PNISR,
SENP6, DDX17, TARBP1, RRN3P1, CCNT2, MBTD1, ZNF326, LUC7L2, MYSM1, USPL1, RIMKLB, N4BP2L1, WSB1, PCMTD1, PPP4R1L, CD46, GATAD1, ARGLU1, RCOR3, FBXO3, NKTR, SF3B1, CCDC191, CCDC14, SENP7,
TTC14, NEK3, KLHDC1, CCDC39, RNPC3, CEP57, ZNF83, REV1, CRBN, YTHDC2, ZDHHC21, ZNF182, PAXBP1, PPWD1, ZNF736, ANKRD10, CNTNAP3B, CEP120, BNIP2, RNF146, ZC3H11A, FRA10AC1, FNBP4, THUMPD1, LUC7L3,
ZRANB2, TMEM168, MSS51, PLEKHH2, ARHGAP29, UACA, CREBZF, ERCC5, RP11-488L18.4, ZNF662, ANKRD29, TRMT13, OGT, ZNF449, CARD8, DSC2, ABCA11P, SLC25A27, PEX1, FCHO2, SEPSECS, GOLGA8N, STX7, ZKSCAN8, NHLRC3,
DPY19L2, NAA16, NPHP3, DENND11, FYRD1, PTBP2, CPSF6, DPY19L2P1, ZNF266, DGKE, PDE6C, TENM1, U2SURP, PRP4K, PPM1A, FHIP2A, CEP162, AGTPBP1, MTF2, KLF8, ITGA1, CCDC82, FOXJ3, RGPD6, ZNF25,
KLHL3, ZNF24, CALCOCO2, EOGT, ALG10B, METTL14, PRPF3, CEP126, ZNF680, ZNF655, LRCH1, ZBTB44, RBM5, DCUN1D4, SH3BGRL2, ALG13, PHF10, SELENOP, SLC25A36, DYNC1LI2, CEP44, ZBTB14, ZNF514, HNRNPH1, LIMA1,
CSDE1, AMY2B, CFAP44, RELCH, C6orf141, TBC1D15, SFPQ, ZNF10, ABLIM1, NR2C2, AFDN, CEP95, NR1D2, KMT5B, TUBE1, SKAP2, GOLGA8J, RASA2, GOLGA8A, KRIT1, RNF19A, CLK1, WWP1, ENPP4, KDM7A,
EFCAB14, ADGRF5, FBXL3, AGBL3, ATOSA, MYO6, GABPA, ADGRL4, COL25A1, SERINC1, AC069282.6, DPP8, ABCA10, SESTD1, RP11-278C7.1, ZNF160, ATP8A1, SUN1, YTHDC1, EPB41L2, CCDC186, KHDC4, RSRC2, ITSN2, TRMT10B,
ZNF107, KDM3A, ZNF540, HECA, CASD1, RBM39, PLEKHF2, HP1BP3, CRYZL1, KATNBL1, PIKFYVE, DDHD2, IRAG2, TCF4, GPBP1L1, GSAP, RNF180, SGK3, SLC35A3, RGL4, OFD1, FANCL, MON2, LVRN, CD2AP,
SREK1, PKN2, CCDC68, EZH1, TACC1, IKZF5, IKBKB, BTAF1, VAMP4, MASP2, SCAF11, MGAT4A, NOVA1, CTPS2, CRYGS, SNRNP48, HBP1, LPGAT1, KAT2B, AHSA2P, CD164, FAM107B, DDX42, ZNF75D, FAR1,
MTUS1, MAP3K2, SPARCL1, SYCP2, PALMD, GPCPD1, DNM3, LPAR6, PPP4R3B, LRRC39, MSL3, ADAT2, OSBPL9, SH3YL1, RSRP1, CCDC50, CYP4X1, NAB1, CENATAC, CPNE8, CBR4, MYCT1, IMPG1, CCT6A3P, PELI2,
FPGT-TNNI3K, ZNF204P, GPR160, PRKAA1, ZMYND11, STX16, ADAM22, USP4, GOLGA6L5P, TNRC6A, PCF11, G2E3, EIF4E3, RNF38, SRSF5, PTGR3, MYO5C, MARCHF7, ECM2, GIMAP2, SEC62, RBBP6, RBL2, GPRASP1, PRKAR1A
